Set: COLGALT1
Species: Homo sapiens
Database: Harmonizome dataset Pathway Commons Protein-Protein Interactions
Description: collagen beta(1-O)galactosyltransferase 1.  (NCBI Entrez Gene Database, 79709)
Link: http://www.ncbi.nlm.nih.gov/gene/79709
Set type: interacting protein
Association: protein-protein associations from low-throughput or high-throughput protein-protein interaction data
Measurement: association by data aggregation

Genes (1000):
A2M AARS1 ABCD1 ACADVL ACLY ACOT8 ACP2 ACTG1 ACTG2 ACTN1 ACTN2 ACTN3 ACTN4 ADGRE5 ADK ADNP AFG3L2 AGPAT5 AHCY AHNAK AHSG AIMP1 AIMP2 ALAD ALDH18A1
ALDH1L2 ALDH2 ALDOA ALYREF ANXA1 ANXA2 ANXA3 ANXA5 AP1B1 AP2B1 AP3B1 APEH API5 APMAP APOBEC3C ARF1 ARF4 ARHGAP4 ARHGEF2 ARHGEF7 ASAH1 ASPH ATAD1 ATAD3A ATAD3C
ATF2 ATG7 ATL3 ATP1A1 ATP1A2 ATP1A3 ATP1A4 ATP1B3 ATP2A1 ATP2A2 ATP2A3 ATP2B1 ATP2B2 ATP2B3 ATP2B4 ATP4A ATP5F1B ATP5F1C ATP5PB ATP5PO ATP6AP1 ATP6V1A ATP6V1B2 ATP6V1H ATXN10
AUH BABAM2 BAG2 BAG6 BASP1 BCAP31 BSG BTD BTN2A1 BUB3 BUD23 BUD31 BZW2 C19orf53 C1QBP CALM1 CALR CALU CAMK2D CAND1 CANX CAP1 CAPN2 CAPRIN1 CAPZA1
CARD9 CARS1 CASC3 CAT CAVIN1 CCAR1 CCDC8 CCDC88C CCT2 CCT3 CCT4 CCT5 CCT6A CCT7 CCT8 CD109 CD276 CD36 CD44 CDC37 CDC42 CDC5L CDKN2A CELF1 CFL1
CHAF1B CHCHD1 CHERP CHI3L1 CHTF18 CIRBP CKAP4 CKAP5 CLGN CLIC1 CLN5 CLPTM1 CLTC CLU CNBP CNOT10 CNOT11 CNOT3 COL10A1 COL11A1 COL11A2 COL12A1 COL13A1 COL14A1 COL15A1
COL16A1 COL17A1 COL18A1 COL19A1 COL1A1 COL1A2 COL20A1 COL21A1 COL22A1 COL23A1 COL24A1 COL25A1 COL26A1 COL27A1 COL28A1 COL2A1 COL3A1 COL4A1 COL4A2 COL4A3 COL4A4 COL4A5 COL4A6 COL5A1 COL5A2
COL5A3 COL6A1 COL6A2 COL6A3 COL7A1 COL8A1 COL8A2 COL9A1 COL9A2 COL9A3 COPA COPB1 COPB2 COPE COPG1 COPG2 COPS4 CORO7 CPSF1 CPSF2 CPSF6 CPSF7 CPT1A CRTAP CRYBG1
CS CSDE1 CSE1L CSTF1 CSTF2 CSTF3 CTNNB1 CTNND1 CTPS1 CTPS2 CTSD CTTN CUL4A CUL4B CUL7 CUL9 CYC1 CYCS CYFIP1 CYFIP2 CYRIA CYRIB DAP3 DARS1 DARS2
DAZAP1 DBR1 DCTN2 DDB1 DDB2 DDOST DDX1 DDX17 DDX18 DDX21 DDX23 DDX39B DDX3X DDX46 DDX47 DDX5 DDX50 DDX54 DDX56 DDX6 DES DHCR24 DHCR7 DHX15 DHX16
DHX9 DIS3 DLD DLST DNAJA1 DNAJA2 DNAJB11 DNAJC3 DNAJC9 DNASE2 DNM1 DNM1L DNM2 DNM3 DOCK8 DPP7 DPYSL2 DSG1 DYNC1I2 DYNC1LI2 ECE1 EDEM3 EEF1D EEF1E1 EEF1G
EEF2 EFEMP1 EFTUD2 EHHADH EIF3A EIF3B EIF3C EIF3D EIF3E EIF3F EIF3G EIF3H EIF3I EIF3K EIF3L EIF3M EIF4A1 EIF4A2 EIF4B EIF4G1 EIF4G3 EIF4H EIF5A ELAVL1 ELMO2
EMC1 EMG1 ENO1 EPRS1 ERGIC3 ERH ERLIN1 ERLIN2 ERO1A ERP29 ERP44 ESYT1 ESYT2 EVL EWSR1 EXOC5 EXOSC4 EXOSC5 EYS FAF2 FAM120A FAM133B FAR1 FASN FASTKD2
FBL FBN1 FBXO6 FBXW8 FDFT1 FGFBP1 FH FKBP10 FKBP8 FKBP9 FMR1 FOLR1 FSCN1 FUBP1 FUBP3 FUS FXR1 G3BP1 G3BP2 GAA GALK1 GANAB GAPDH GARS1 GART
GBA1 GEMIN5 GFPT1 GFPT2 GLMP GLS GLUD2 GMPS GNA12 GNA13 GNAI2 GNAI3 GNAL GNAO1 GNAS GNAT3 GNB2 GNS GRB2 GRK2 GRK3 GRPEL1 GSTP1 GTF2I GTPBP10
GUSB GVINP1 H1-10 H1-2 H1-3 H1-4 H1-5 H3C2 H4C6 HADHA HADHB HARS1 HAT1 HBA2 HDLBP HEATR3 HEXA HK1 HLA-A HMGB2 HNRNPA0 HNRNPA1 HNRNPA2B1 HNRNPA3 HNRNPAB
HNRNPC HNRNPD HNRNPDL HNRNPF HNRNPH1 HNRNPH3 HNRNPK HNRNPL HNRNPM HNRNPR HNRNPU HNRNPUL1 HNRNPUL2 HPSE HSD17B4 HSP90AA1 HSP90AA2P HSP90AA4P HSP90AB1 HSP90AB2P HSP90AB4P HSP90B1 HSPA13 HSPA1B HSPA6
HSPA7 HSPA8 HSPA9 HSPB1 HSPD1 HSPE1 HSPH1 HTATSF1 HYOU1 IARS1 IDH1 IDH2 IFI16 IGF2R IKBIP IKBKB IKBKG ILF2 ILF3 ILKAP IMMT IMPDH2 IPO5 IPO7 IPO8
IPO9 IQGAP1 ITGA2 ITGA3 ITGA4 ITGA5 ITGAV ITGB1 ITGB2 ITGB4 KARS1 KCTD12 KHDRBS1 KHSRP KIF5A KIF5B KIF5C KLC1 KPNB1 KRT18 KRT7 KRT8 KTN1 L1CAM LAD1
LAMA5 LAMC1 LAMP1 LAMP2 LANCL1 LARP4 LARS1 LCP1 LDHA LDHB LDLR LGALS3BP LIG3 LMAN2 LNPEP LPCAT1 LPCAT2 LRPPRC LRRC59 LRRC8C LSM12 LSM2 LSM3 LSM6 LSM7
M6PR MAGT1 MAN2B1 MAP4 MAPK1 MARCKS MARK2 MARS1 MATR3 MCM2 MCM3 MCM4 MCM5 MCM6 MCRIP2 MDH2 MDM2 MED1 MGME1 MOGS MPG MRM1 MRPL11 MRPL16 MRPS11
MRPS14 MRPS18B MRPS18C MRPS2 MRPS23 MRPS27 MRPS28 MRPS31 MRPS34 MRPS35 MRPS7 MRPS9 MSH2 MSH3 MTA2 MTDH MTHFD1 MTREX MYDGF MYH9 MYL6 MYO1E MYO1F NAA38 NACA
NAT10 NCAPG NCEH1 NCKAP1L NCSTN NDUFS1 NEDD8 NEK9 NELFB NIBAN1 NME2P1 NOA1 NOMO1 NONO NOP14 NOP53 NPC1 NPM1 NRDC NSF NSUN2 NUCLEOLIN NUDT16L1 NUDT21 NUP210
NUSAP1 NXF1 OAT OGDH OGDHL OLA1 OPLAH OS9 OTULINL P3H1 P4HA1 P4HB P4HTM PABPC1 PABPC3 PABPC4 PABPN1 PAICS PARP1 PCBP1 PCBP2 PCNA PCYOX1 PDCD6IP PDHA1
PDHB PDIA3 PDIA4 PDIA5 PDIA6 PES1 PFKL PFKP PFN1 PGAM1 PGK1 PHB1 PHB2 PHGDH PIGR PIGS PIGT PKM PKP3 PLA2G15 PLAA PLEC PLIN3 PLOD1 PLOD2
PLOD3 PLS1 PLS3 PLXNB2 PNO1 PNPLA6 PODXL2 POFUT4 POLD1 POLD3 POLDIP3 POLR1A POLR1C POLR1G POLR2A POLR2B POLR2C POLR2D POLR2E POLR2H POLR2I POLR3C PPA2 PPIA PPIB
PPIF PPIG PPIL4 PPM1G PPP1CA PPP1CB PPP1CC PPP1R10 PPP2CB PPP2R2A PPT1 PRDX3 PRDX5 PRKACA PRKACB PRKAG1 PRKCD PRKDC PRMT1 PRMT5 PRPF19 PRPF3 PRPF31 PRPF4 PRPF6
PRPF8 PRR4 PRRC2C PSAP PSMC3 PSMC4 PSMC5 PSMC6 PSMD1 PSMD11 PSMD12 PSMD13 PSMD14 PSMD2 PSMD3 PSMD6 PSMD7 PSPC1 PTBP1 PTBP3 PTCD3 PTK2B PTPN1 PUF60 PYCR3
QARS RAB11A RAB14 RAB2A RAB2B RAB7A RABGAP1 RANBP2 RARS1 RARS2 RBBP4 RBM14 RBM15 RBM19 RBM26 RBM27 RBM3 RBM39 RBM4 RBM42 RBMX RBX1 RCN2 RECQL RFC2
RFC4 RHOC RNF126 RNF2 RNH1 RNPEP RPA1 RPL17 RPL19 RPL21 RPL22 RPL23 RPL23A RPL24 RPL26 RPL27A RPL31 RPL32 RPL35 RPL36A RPL38 RPL5 RPL7A RPL8 RPLP0
RPN1 RPP38 RPS10 RPS11 RPS12 RPS13 RPS14 RPS15A RPS17 RPS18 RPS2 RPS23 RPS24 RPS25 RPS26 RPS27 RPS28 RPS29 RPS3 RPS3A RPS4X RPS6 RPS6KA1 RPS6KA2 RPS6KA3
RPS7 RPS8 RPS9 RRM1 RRP12 RSL1D1 RTCB RTN4 RTRAF S100A10 S100A11 S100A2 SAFB2 SART1 SART3 SCAMP3 SCARB1 SCARB2 SCCPDH SCFD2 SCYL1 SDF2 SDF2L1 SDF4 SDHA
SEC23B SEC61A1 SEC63 SEH1L SEL1L SEPTIN2 SEPTIN7 SEPTIN9 SERBP1 SERPINA1 SERPINB8 SERPINH1 SETD3 SF3A1 SF3A2 SF3A3 SF3B1 SF3B2 SF3B3 SF3B4 SF3B5 SFN SFPQ SFXN1 SFXN3
SGPL1 SGSH SH3BP1 SHMT2 SIAE SKP1 SLC1A3 SLC1A5 SLC25A12 SLC25A13 SLC25A24 SLC25A3 SLC2A1 SLC3A2 SLC7A5 SLIRP SMARCB1 SMARCC1 SMG5 SMG7 SND1 SNRNP200 SNRNP70 SNRPA1 SNRPB2
SNRPD1 SNRPD2 SNRPD3 SOX15 SPATS2L SQOR SREK1 SRP14 SRP9 SRPRA SRPRB SRSF1 SRSF11 SRSF2 SRSF3 SRSF4 SRSF5 SRSF6 SRSF7 SSBP1 SSR1 STAT3 STIP1 STOM STRAP
STRIP1 STT3A STT3B STXBP2 SUB1 SUMF1 SUMF2 SUMO2 SUN2 SUPT5H SURF4 SYNCRIP SYNE1 TAB2 TACSTD2 TAF15 TAGLN2 TARDBP TARS1 TCP1 TDRD12 TDRD5 TECR TFAM TFB2M
TFRC THRAP3 TIAL1 TIMM50 TIMM9 TMED10 TMEM109 TMEM214 TMEM43 TMPO TMX1 TMX3 TNPO1 TNPO2 TOP1 TOR1A TOR1AIP2 TOX4 TP53 TP53BP1 TPBG TPI1 TPM1 TPM3 TPM4
TPP1 TRAF1 TRAP1 TREML2 TRIM25 TRIM28 TRIM29 TRIP13 TRMT112 TRMT6 TRMT61A TSLIG3B TSPAN10 TSPEAR TSPYL4 TUBAL3 TUBB TUBB1 TUBB2A TUBB3 TUBB4A TUBB8 TUFM TXNDC15 TXNDC5
U2AF1 U2AF2 U2SURP UBA1 UBA52 UBA7 UBC UBE3C UHRF1 UQCRC1 UQCRC2 USP10 USP15 USP28 USP39 USP7 VAPA VARS1 VCP VDAC1 VDAC2 VDAC3 VHL VIM VPS35
VPS37C WASHC5 WDR77 XPO1 XPO4 XPO7 XPOT XRCC1 XRCC4 XRCC5 XRCC6 XRN2 YARS2 YBX1 YTHDF3 YWHAB YWHAG YWHAQ YWHAZ ZC3H15 ZC3HAV1 ZCCHC8 ZFP91 ZMPSTE24 ZWILCH
